NKX2-8 (NK2 homeobox 8)
Homo sapiens, ChEA3 tissue library, brain

Content: genes co-expressed with the factor in samples of this tissue

Co-expressed genes (300):
C19orf33, SFN, LAMB3, KRT8P18, KRT7, AREG, MT1B, MST1R, MYEOV, KRT80, GAL, BHLHA15, RHOD, GJB3, GPRC5A, KRTAP2-3, TRNP1, GJD3, PLEKHG4, RHOF, PPAN-P2RY11, MLNR, MISP, SEMA4B, SACK1H,
CDKN2A, G6PD, FLII, CST6, MYO1C, ITPR3, PKM, EVPL, RP13-1032I1.10, VARS1, TMEM238, ICAM1, C11orf86, EIF5A, CDA, PFN1, XAGE1A, LY6K, CTB-102L5.4, SBNO2, XXBAC-BPG246D15.9, MCIDAS, CTAGE8, FOXE1, EFHD2,
BCL9L, TGM2, PKP3, TXNRD1, SLC4A2, PXN, KRT16P2, IRAK1, SHC1, BNC1, HMGA1, P2RY2, CBLC, SLCO1B3, S100A16, TAGLN2, ZBTB45P2, SLC7A5, GIPC1, PRAME, EHBP1L1, ALDOA, CDCP1, RAVER1, PYGL,
HMGA1P5, CAVIN1, SRXN1, SQOR, NPBWR1, GKN2, TOR4A, OSMR, HOXC11, RPS6KA4, FOSL1, RP11-443P15.2, RUNX3, ACTB, TICAM1, FGFBP1, ITGA3, ACTN4, NCLN, CERS2, UPP1, NFKB2, NKX2-4, ARPC1B, MICC,
SDC1, ADGRG6, STXBP2, IL24, NIBAN2, CLUH, PERM1, LRRC59, PROSER2, LRRC20, EIF3B, DPP9, HOXC10, RPS2P5, PIEZO1, NOL6, NQO1, XAGE1B, B3GNT3, EPS8L2, HDGF, DLX4, RPSAP71, KRT18P68, PLAU,
CYCSP6, SENP3-EIF4A1, ARHGEF5, TAP2, LMNB2, ZYX, MED15, PVR, PLEKHN1, IVL, LSR, MT1E, MYOF, FMNL1, SPINT2, QSOX1, OSGIN1, SLC75A1, ASPH, HCG4P7, LAMC2, ADAM15, TNFAIP2, TUBB4B, IMPDH1,
TEX36, RP11-407N17.3, KRT16P1, ZBTB7B, ABCC3, BLTP2, NPLOC4, C1orf116, PPP1R14B, EIF4G1, DSG2, SLC16A3, PKN1, FLNB, SLC16A13, CAPN1, PSMD2, CHST13, LAMA3, SLC52A2, TLN1, MAFK, EPHA2, ARHGDIA, NAPRT,
TACSTD2, WDR1, HPCAL1, JAG2, TRIM28, ATP12A, FOXA1, HOXC13, FLNC, PCNX3, TSSK5P, KIFC3, INTS1, ARHGEF34P, PRSS22, MTA2, CAPN2, CAPNS1, RP11-573D15.1, TMEM109, ALOXE3, GRN, FCMR, EEF2, MFSD12,
ABHD16B, PSMD3, NUP188, MAF1, NCEH1, CSF1, CARM1, CD151, AKT1, MGAT4B, PLEC, TGFB1, MROH6, TRIP10, SPATA20, XXBAC-BPG248L24.12, ARHGEF1, GANAB, SMG5, TMEM54, MARVELD1, S100A11, PYCR1, MYBBP1A, KRT19P1,
CCDC85C, RP11-149F8.3, ATP10A, DCAF15, IL15RA, S100A10, EIF3C, SCML2P1, RPL8, COCH, TUBA1C, MGAT2, TXNRD2, LY6E, RAB34, ABHD14B, CIZ1, SSH3, PTPRF, LRP10, SACK1G, IFRD2, VCP, PEDS1-UBE2V1, TRAF7,
DENND2D, TMEM259, ZDHHC12, ADGRE5, DENND1C, TREML3P, ANXA3, CDC37, ADRB2, AC090505.5, CYP1A1, AMFR, AGPAT2, SLC39A1, AQP3, TRIP13, ZBED2, FBXW5, RAB1B, TPM3, RARG, PGAM1, MELTF, LRP5, IPO4,
BAG6, TK1, SQSTM1, WDR18, DMKN, GAPDH, ADRM1, MAP2K3, SF3A2, SLC1A5, TAX1BP3, ENTREP3, SMARCD2, FURIN, CTSL, ESYT1, CDC42EP1, PLP2, AVPI1, BAIAP2L1, HGS, PTGES2, BOP1, KRT18P28, ELAC2
